GO term: positive regulation of translation in response to endoplasmic reticulum stress
Species: Macaca mulatta
Database: Gene Ontology annotations
Description: Any process that activates, or increases the frequency, rate or extent of translation as a result of endoplasmic reticulum stress.
Identifier: GO:0036493
Synonyms: positive regulation of translation in response to ER stress
Parent terms: is a positive regulation of translation in response to stress; is a regulation of translation in response to endoplasmic reticulum stress
Child terms with annotated genes: positive regulation of translation initiation in response to endoplasmic reticulum stress (1)
Aspect: biological process
Evidence codes: IBA biological aspect of ancestor; IEA electronic annotation

Genes annotated directly (4):
- DDX3X (DEAD-box helicase 3 X-linked): involved in, IEA
- EIF4G1 (eukaryotic translation initiation factor 4 gamma 1): involved in, IEA
- NCK1 (NCK adaptor protein 1): involved in, IBA; IEA
- NCK2 (NCK adaptor protein 2): involved in, IBA; IEA

Further genes annotated to more specific terms (1):
DNAJC3
